Organism: Caenorhabditis elegans
Source: WormEnrichr library Anatomic Associations WormBase 2018
Set type: genes associated with an anatomical structure

Genes (174):
aakg-4, acr-16, acr-8, acs-20, aex-2, aldo-1, arg-1, ari-1.1, bicd-1, bkip-1, blmp-1, C01G6.4, C18B2.3, C29F5.1, C46H11.6, C54D10.5, cah-4, cbpl-1, cca-1, cdh-4, ceh-18, ceh-24, chup-1, clh-3, cpn-3,
cri-2, cth-2, ctn-1, cts-1, cwn-1, daf-41, deg-1, dhhc-10, dhhc-4, dhs-5, did-2, dig-1, dpy-22, dpy-23, dre-1, dsc-1, dyb-1, egl-19, egl-20, egl-36, epi-1, ergi-2, ergi-3, exp-1, F08D12.7,
F13B12.1, F41E7.6, fln-2, gar-3, gei-8, glb-10, glb-20, glb-26, hlh-11, hlh-2, hlh-25, hlh-8, hmbx-1, hmgr-1, hsp-16.1, hsp-16.2, hsp-16.41, hsp-16.48, islo-1, ketn-1, kvs-1, lev-11, lev-8, lim-8, lim-9,
lin-52, madd-3, mec-6, mig-1, mig-6, miz-1, mlc-1, mls-1, mps-2, mps-4, mrp-5, mtm-6, mua-3, myo-3, nas-32, nhr-18, nid-1, npr-16, nud-2, num-1, ola-1, pal-1, pat-3, pat-4, pat-6,
pcm-1, pept-2, pha-4, pho-14, pkc-3, plr-1, ppk-3, R02E4.1, R04F11.5, R09A8.5, R12E2.7, R13H4.5, rab-19, rsbp-1, rtfo-1, sca-1, scrm-3, set-18, sgca-1, sgcb-1, slc-5A12, sli-1, smim-14, smp-1, snf-11,
snf-6, snr-5, stn-2, sup-10, sup-18, T04A6.1, T10B11.6, T12D8.9, T22C1.6, tax-6, tmie-1, tni-3, tns-1, tor-1, ubc-25, uig-1, unc-1, unc-103, unc-112, unc-15, unc-23, unc-27, unc-29, unc-38, unc-45,
unc-50, unc-52, unc-53, unc-54, unc-63, unc-68, unc-7, unc-80, unc-87, unc-89, unc-9, unc-94, unc-95, unc-96, unc-98, vps-2, wdr-48, Y40B1B.7, yop-1, zag-1, zfh-2, zig-6, ZK795.3, ZK829.7

Gene list: anal depressor muscle(WBbt:0004292)
